Organism: Homo sapiens
Source: miEAA, GO Annotations indirect mature

microRNAs (105):
- hsa-miR-22-5p
- hsa-miR-7844-5p
- hsa-miR-548c-3p
- hsa-miR-519c-3p
- hsa-miR-526b-3p
- hsa-miR-106b-5p
- hsa-miR-4733-3p
- hsa-let-7b-5p
- hsa-miR-4500
- hsa-miR-4796-3p
- hsa-miR-361-5p
- hsa-miR-5011-3p
- hsa-miR-519a-3p
- hsa-miR-20a-5p
- hsa-miR-331-3p
- hsa-miR-204-5p
- hsa-miR-548ah-5p
- hsa-miR-3937
- hsa-miR-5011-5p
- hsa-miR-615-3p
- hsa-miR-196a-5p
- hsa-miR-505-3p
- hsa-let-7g-5p
- hsa-miR-4436b-5p
- hsa-miR-21-5p
- hsa-miR-17-5p
- hsa-miR-93-5p
- hsa-miR-3129-3p
- hsa-miR-200a-3p
- hsa-miR-590-3p
- hsa-miR-4735-5p
- hsa-miR-5583-5p
- hsa-miR-106a-5p
- hsa-miR-548az-5p
- hsa-miR-4760-5p
- hsa-miR-4277
- hsa-let-7i-5p
- hsa-miR-6832-3p
- hsa-let-7a-5p
- hsa-miR-1255a
- hsa-miR-5006-3p
- hsa-miR-132-3p
- hsa-miR-455-3p
- hsa-miR-3180-5p
- hsa-miR-223-5p
- hsa-miR-6867-5p
- hsa-miR-10b-3p
- hsa-miR-10a-5p
- hsa-miR-498-5p
- hsa-miR-4458
- hsa-miR-548ax
- hsa-let-7e-5p
- hsa-miR-676-5p
- hsa-miR-3934-3p
- hsa-miR-143-5p
- hsa-miR-548t-5p
- hsa-miR-6818-5p
- hsa-let-7f-5p
- hsa-let-7c-5p
- hsa-miR-147a
- hsa-miR-511-3p
- hsa-miR-34a-5p
- hsa-miR-574-5p
- hsa-miR-548ao-5p
- hsa-let-7d-5p
- hsa-miR-3124-3p
- hsa-miR-5584-3p
- hsa-miR-211-5p
- hsa-miR-10b-5p
- hsa-miR-320a-3p
- hsa-miR-4755-5p
- hsa-miR-4446-5p
- hsa-miR-4330
- hsa-miR-1277-5p
- hsa-miR-597-5p
- hsa-miR-623
- hsa-miR-125b-5p
- hsa-miR-4775
- hsa-miR-20b-5p
- hsa-miR-297
- hsa-miR-592
- hsa-miR-4645-5p
- hsa-miR-8061
- hsa-miR-98-5p
- hsa-miR-519d-3p
- hsa-miR-1911-3p
- hsa-miR-4275
- hsa-miR-567
- hsa-miR-1255b-5p
- hsa-miR-130b-3p
- hsa-miR-5010-3p
- hsa-miR-490-5p
- hsa-miR-190a-3p
- hsa-miR-141-3p
- hsa-miR-335-5p
- hsa-miR-605-5p
- hsa-miR-6757-3p
- hsa-miR-202-3p
- hsa-miR-577
- hsa-miR-6744-5p
- hsa-miR-4673
- hsa-miR-3609
- hsa-miR-92a-3p
- hsa-miR-181a-5p
- hsa-miR-519b-3p

microRNA set: GPI-linked ephrin receptor activity (GO:0005004)
